microRNA set: positive regulation of blood-brain barrier permeability (GO:1905605)
Species: Mus musculus
Database: miEAA, GO Annotations indirect mature

microRNAs (15):
- mmu-miR-10a-5p
- mmu-miR-339-5p
- mmu-miR-15a-5p
- mmu-miR-541-5p
- mmu-miR-467h
- mmu-miR-10b-5p
- mmu-miR-540-3p
- mmu-miR-124-3p
- mmu-miR-324-3p
- mmu-miR-190a-5p
- mmu-miR-706
- mmu-miR-467e-5p
- mmu-miR-5135
- mmu-miR-139-5p
- mmu-miR-467b-5p
